# resistance to chemicals: decreased (lithium chloride)

Organism: Saccharomyces cerevisiae S288C
Source: Saccharomyces Genome Database phenotype annotations

Genes whose perturbation gives this phenotype (33):
- ATP7 (F1F0 ATP synthase subunit d): null, classical genetics, galactose-containing media, decreased lithium tolerance in galactose-containing media PMID:31996377
- CAF20 (Caf20p): null, classical genetics, galactose-containing, increase sensitivity to LiCl on galactose-containing media using both a spot test and colony count a PMID:39596839
- CCH1 (calcium channel protein CCH1): null, classical genetics PMID:9343395
- CCR4 (CCR4-NOT core exoribonuclease subunit CCR4): null, classical genetics PMID:12395202
- COQ3 (hexaprenyldihydroxybenzoate methyltransferase): null, classical genetics, galactose-containing media, decreased lithium tolerance in galactose-containing media PMID:31996377
- CTR9 (Ctr9p): null, classical genetics PMID:12395202
- ECM32 (RNA helicase): null, classical genetics, galactose-containing, increase sensitivity to LiCl on galactose-containing media using both a spot test and colony count a PMID:39596839
- GAL7 (UDP-glucose:hexose-1-phosphate uridylyltransferase): null, classical genetics, YPGal, in the presence of lithium, galactose induces a cellular stress that resembles that observed in clas PMID:24077966
- HAL5 (protein kinase HAL5): null, classical genetics PMID:10207057
- HPR1 (Hpr1p): null, classical genetics PMID:12395202
- MDM20 (Mdm20p): null, classical genetics PMID:16467477
- MID1 (Mid1p): null, classical genetics PMID:9343395
- NAM7 (ATP-dependent RNA helicase NAM7): null, classical genetics, YPGal, dramatic growth reduction and decreased colony formation when grown in media with galactose is the c PMID:32785068
- PAF1 (Paf1p): null, classical genetics PMID:12395202
- PRS1 (ribose phosphate diphosphokinase subunit PRS1): null, classical genetics, synthetic complete medium (SC) PMID:19754463
- PRS3 (ribose phosphate diphosphokinase subunit PRS3): null, classical genetics, synthetic complete medium (SC) PMID:19754463
- PRS5 (ribose phosphate diphosphokinase subunit PRS5): null, classical genetics, synthetic complete medium (SC) PMID:19754463
- PUS2 (pseudouridine synthase PUS2): null, classical genetics, YPGal, dramatic growth reduction and decreased colony formation when grown in media with galactose is the c PMID:32785068
- RIM101 (alkaline-responsive transcriptional regulator RIM101): null, classical genetics PMID:18806212
- RIM13 (Rim13p): null, classical genetics PMID:18806212
- RIM20 (Rim20p): null, classical genetics PMID:18806212
- RPL27B (60S ribosomal protein eL27 RPL27B): null, classical genetics, YPGal, dramatic growth reduction and decreased colony formation when grown in media with galactose is the c PMID:32785068
- RSP5 (NEDD4 family E3 ubiquitin-protein ligase): conditional, classical genetics, permissive temperature (25°C) PMID:17986087
- SAT4 (serine/threonine protein kinase SAT4): null, classical genetics PMID:10207057
- SNF7 (ESCRT-III subunit protein SNF7): null, classical genetics PMID:18806212
- SRB5 (Srb5p): null, classical genetics PMID:12395202
- TCO89 (Tco89p): null, classical genetics PMID:17298473
- TIF2 (translation initiation factor eIF4A): null, classical genetics, YPGal, growth reduction and decreased colony formation when grown in media with galactose as the carbon sou PMID:32785068
- TLG2 (t-SNARE syntaxin TLG2): null, large-scale survey PMID:10407277
- TPI1 (triose-phosphate isomerase TPI1): conditional, classical genetics PMID:16221686
- UBX4 (Ubx4p): null, classical genetics, galactose-containing media, decreased lithium tolerance in galactose-containing media PMID:31996377
- YPR096C (uncharacterized protein): null, classical genetics, YPGal, cell sensitivity to LiCl is increased when galactose is used as carbon source PMID:32639961
- YTA6 (putative AAA family ATPase YTA6): null, classical genetics, YPGal, cell sensitivity to LiCl is increased when galactose is used as carbon source PMID:32639961

Parent terms: is a resistance to chemicals: decreased
